Organism: Homo sapiens
Source: Enrichr library Jensen TISSUES
Set type: genes or proteins expressed in a tissue or cell type
Resource: http://tissues.jensenlab.org/

Genes (9):
- GCM2 (GCM transcription factor 2)
- MAS1L (MAS1 proto-oncogene like, G protein-coupled receptor)
- MGAM (maltase-glucoamylase)
- MMRN1 (multimerin 1)
- MT-TH (mitochondrially encoded tRNA histidine)
- TCFL5 (transcription factor like 5)
- TM4SF1 (transmembrane 4 L six family member 1)
- UBR5 (ubiquitin protein ligase E3 component n-recognin 5)
- ZBTB25 (zinc finger and BTB domain containing 25)

Set: Fine_root
